# positively

Organism: Homo sapiens
Source: Harmonizome dataset GeneRIF Biological Term Annotations
Set type: biological term
Association: gene-biological term associations from literature-supported statements describing functions of genes
Measurement: association by literature curation

Genes (984):
ABCB1 ABCF3 ABL1 ACAT2 ACD ACE ACER2 ACKR1 ACKR3 ACP5 ACTA2 ACTN1 ACVR1 ADA ADAM10 ADAM12 ADAM15 ADAM17 ADAM28 ADAM9 ADAMTS13 ADCYAP1R1 ADH1A ADH1B ADIPOQ
ADM ADRB2 ADRB3 AFP AGER AGT AGTR1 AGTR2 AHR AHSG AIF1 AKT1 ALB ALDH1A1 ALDH2 ALK ALOX15B AMY1A ANGPT1 ANGPT2 ANGPTL2 ANGPTL3 ANGPTL4 ANKK1 ANLN
ANXA1 APBB1 APC APEX1 API5 APOA2 APOA5 APOB APOBEC3G APOBEC3H APOE APOH APOL1 APOM APP APPL1 AQP1 AQP4 AQP8 AQP9 AR ARG1 ARL3 ARRB2 ASPH
ATF2 ATG14 ATM ATP5PF AURKA AXIN1 AXIN2 B2M BAG3 BAIAP2 BAX BCAR1 BCHE BCL2 BCL2L12 BCL6 BDKRB2 BDNF BECN1 BGLAP BHLHE40 BHLHE41 BIRC5 BIRC7 BLVRB
BMI1 BMP2 BMP4 BNIP3 BNIP3L BRAF BRCA1 BRCA2 BRD1 BRD7 BRK1 BSG C1S C3 CADM1 CALCA CALM1 CAMK4 CAPN10 CARM1 CASP3 CATSPER2 CAV1 CAVIN1 CBL
CBX7 CCDC80 CCK CCL18 CCL2 CCL20 CCN1 CCN3 CCNB1 CCND1 CCNE1 CCP110 CCR1 CCR6 CD14 CD151 CD163 CD19 CD1E CD276 CD28 CD2AP CD34 CD36 CD38
CD4 CD40 CD40LG CD44 CD55 CD68 CD82 CD8A CDC42BPA CDC6 CDH1 CDH17 CDH2 CDK1 CDK2 CDK4 CDKN1A CDKN2A CEACAM5 CEBPA CEBPB CEBPG CENPS CEP120 CES2
CFL1 CFTR CHGA CHI3L1 CHN1 CIB1 CIDEC CIP2A CKAP4 CLOCK CNR1 CNR2 COG6 COL18A1 COL1A2 COL25A1 COMT COPS5 COX5A COX5B CPAP CREBBP CRH CRP CRYAA
CSF1 CSF3 CSNK1E CSNK2A1 CST3 CSTA CTCFL CTF1 CTLA4 CTNNB1 CTNNBIP1 CTNND1 CTSL CTSS CTTN CUL4B CXCL10 CXCL12 CXCL8 CXCR4 CXCR5 CXCR6 CYP11B2 CYP19A1 CYP2A6
CYP3A4 CYP4F11 CYP7A1 DAZAP1 DCDC2 DCLRE1B DCN DEFB103B DGKA DHX36 DICER1 DIO2 DLC1 DLG4 DMD DPP4 DPYSL2 DRD1 DRD2 DRD4 DSCR4 DUOX1 DUOX2 DUOXA2 DUSP12
E2F1 ECT2 EDN1 EED EEF1A1 EEF1D EFCAB6 EFNA1 EFNB2 EGFR EGLN1 EGR1 EHMT2 EIF2AK2 EIF4EBP1 EIF4G2 ELAVL1 ELAVL4 ELF1 ELF3 ELK1 ELN ELOVL6 EMD ENG
ENHO ENOX1 ENPP2 ENTPD5 EP300 EPAS1 EPCAM EPHA1 EPHA2 EPHB4 EPHB6 EPOR ERBB2 ERBB4 ESM1 ESR1 ESR2 ETS1 ETV4 EZR F10 F13A1 F2R F3 F5
F7 F8 FABP1 FABP3 FABP4 FAS FASLG FBLIM1 FBN1 FBXO5 FCER1G FCGR2A FCRL3 FGA FGB FGF2 FGF21 FGF23 FGFR1 FHIT FKBP1B FKBP4 FKBP5 FLG FLOT1
FLOT2 FLT1 FLT4 FMNL2 FMR1 FNDC5 FOXA2 FOXF1 FOXJ1 FOXM1 FOXO1 FOXP3 FRMPD4 FSCN1 FSCN2 FSHR FST FTO FUT4 FYN FZD2 GABRA1 GABRB3 GAD2 GAPDH
GATA2 GCG GGT1 GH1 GHRL GIP GJB1 GJB2 GJB6 GJD2 GLI1 GLI2 GLP1R GNAQ GNAS GNL3 GOT1 GOT2 GPBAR1 GPHA2 GPHB5 GPR55 GPT GPT2 GPX3
GRIA1 GRIN1 GRM3 GSK3A GSK3B GSTM1 GSTT1 GULP1 H19 H3-4 HAMP HBA1 HCFC1 HCN2 HCN4 HDAC1 HDAC2 HDGF HERPUD1 HFE HIC1 HIF1A HIPK2 HIRA HLA-A
HLA-B HLA-DQA1 HLA-DQB1 HLA-DRB1 HMGA1 HMGA2 HMGB1 HMOX1 HNF4A HNRNPA1 HNRNPA2B1 HOOK1 HSD11B1 HSP90AB1 HSP90B1 HSPA4 HSPB1 HTR1A HTR2A HTR4 HTT ICAM1 ID2 IFIH1 IFITM1
IFNA1 IFNG IFNG-AS1 IGF1 IGF1R IGF2 IGF2BP1 IGFALS IGFBP1 IGFBP3 IL10 IL12B IL13 IL15 IL17A IL17RA IL18 IL19 IL1A IL1B IL1R1 IL1RN IL2 IL21 IL23A
IL27 IL33R IL34 IL4 IL4R IL5RA IL6 IL6R IL7R ILK INHBA INHBB INO80 INPP5D INS IPO7 IRAK1 ISL1 ITGA2B ITGA3 ITGAM ITGB1 ITGB2 ITGB3 ITLN1
ITPKC JAK2 JUN KDM4B KHSRP KIF2A KIR2DL2 KIR2DS2 KISS1 KIT KITLG KL KLF1 KLF13 KLF2 KLF4 KLF5 KLF8 KLF9 KLK14 KMT5A KPNA2 KRAS KRT19 KRT5
KRT7 LAPTM4B LCK LCN2 LCT LDHA LDHB LDLR LEO1 LEP LEPQTL1 LEPR LGALS1 LGALS3 LGMN LIMK2 LINC-ROR LINC00312 LIPC LMNA LMO7 LMTK3 LOX LPA LPIN1
LPL LTA LTF LUM MACC1 MAFA MAP1LC3A MAP3K1 MAP3K12 MAP3K3 MAP4K1 MAPK1 MAPK11 MAPK14 MAPK3 MAPK7 MAPK8 MAPK9 MAPT MARK2 MC1R MC4R MCAM MCHR2 MDC1
MDM2 MEF2A MEFV MERTK MGAT5 MGP MICA MICB MIF MIG7 MIR10B MIR122 MIR140 MIR141 MIR146A MIR146B MIR15A MIR16-1 MIR182 MIR21 MIR221 MIR31 MIR370 MIR378A MIR675
MIR764 MIRLET7I MKI67 MLH1 MLST8 MLXIPL MMP1 MMP14 MMP15 MMP2 MMP28 MMP3 MMP9 MPL MPO MRAP MRAP2 MRC1 MSH2 MSTN MSX1 MT-TL1 MTA1 MTDH MTHFR
MTOR MTRR MUC1 MUC16 MUC2 MUC5AC MYB MYBPC3 MYC MZF1 NAA10 NAA15 NAMPT NANOG NANOGP1 NCKIPSD NCOA1 NCOA3 NCOR1 NDRG2 NEDD4 NET1 NEWENTRY NFKB1 NFKB2
NFKBIA NFKBIZ NGF NHEJ1 NLRC5 NLRP3 NME1 NNMT NOS2 NOS3 NOTCH1 NOTCH2 NOVA1 NPC1L1 NPPA NPPB NQO1 NR1H3 NR1H4 NR1I3 NR2C2 NR3C1 NR4A3 NR5A1 NRF1
NTRK2 OCLN ODC1 OLR1 OPA1 OPRM1 PADI2 PAEP PAK1 PAPPA PARK7 PARP1 PAWR PAX3 PBK PCBP1 PCNA PCSK9 PDCD1 PDCD5 PDE5A PDGFA PDIA3 PDPN PEBP1
PECAM1 PELP1 PEPD PES1 PGD PGF PGR PHB1 PHF8 PHGDH PIAS2 PIK3CA PIK3CB PIK3CG PINK1 PIP5K1C PITX2 PLA2G7 PLAT PLAU PLCB1 PLEC PLG PLIN1 PLIN2
PLK1 PLTP PLXNB3 PML PNOC PNPLA2 POLD3 POMC PON1 POT1 POU5F1 PPARA PPARG PPARGC1A PPM1D PPP1CA PPP6C PRDX2 PRKCA PRKCD PRKCH PRKCI PRKCQ PRKCZ PRKD1
PRKDC PRKG1 PRNP PROM1 PSAT1 PSEN1 PSEN2 PSENEN PSG5 PSME3 PTEN PTGFRN PTGS2 PTH PTHLH PTK2 PTOV1 PTP4A3 PTPN1 PTPN11 PTPN2 PTPN22 PTPN3 PTPRC PTPRK
PTX3 RAB5A RAC1 RACK1 RAD51 RAD54B RARB RARRES2 RASSF1 RBM25 RBM8A RBP4 RCAN1 RELA RELB REN RETN RETREG3 RHOA RHOC RIC8B RIGI RLN1 ROBO1 ROR2
RORA RORC RPS3 RPS6KA4 RPS6KA5 RPS6KB1 RPTOR RRM2 RUNX1 RUNX2 RYR2 S100A4 S100A8 S100A9 S100B SALL2 SCAMP5 SCARB1 SCN5A SCNN1G SCRIB SDC1 SELE SELENOP SELP
SEMA3A SERPINA12 SERPINB13 SERPINB3 SERPINE1 SERPINF1 SETDB1 SFN SFTPC SGMS1 SH2D3C SH3D19 SH3KBP1 SHBG SHH SIRT1 SKAP1 SKP2 SLC10A2 SLC19A1 SLC25A14 SLC2A1 SLC38A3 SLC3A2 SLC4A1
SLC67A1 SLC6A4 SLC7A5 SMAD2 SMAD3 SMAD4 SMAD7 SMARCC1 SNAI2 SNCA SOD1 SOST SOX2 SOX9 SP1 SP3 SPAG9 SPARC SPDYA SPDYC SPI1 SPP1 SRC SRD5A2 SRF
SRPK1 SSB SSBP1 ST3GAL5 ST6GAL1 STAT3 STAT6 STAU1 STK3 STMN1 STPG1 STRA13 STUB1 STX6 STYK1 SULT1A1 SUMO1 SUV39H1 SYN1 SYNM SYVN1 TAC1 TACR1 TAP1 TAP2
TBC1D4 TBXT TCF7 TCIM TEK TEKT2 TERF2IP TERT TF TFAP2A TFCP2 TGFB1 TGFB3 TGFBR2 TH THBS1 THRA TIMP1 TIMP2 TKTL1 TLR2 TLR3 TLR9 TM4SF5 TMSB15A
TNF TNFAIP8 TNFRSF10A TNFRSF10B TNFRSF10C TNFRSF11B TNFRSF1A TNFRSF1B TNFRSF6B TNFSF11 TNFSF13B TNFSF15 TNMD TNNT1 TOLLIP TOP1 TOP2A TP53 TP53BP1 TP63 TP73 TPD52L2 TPT1 TRAF6 TREM1
TREM2 TRIM21 TRIM22 TRIM25 TRIM32 TRNT1 TRO TRPM2 TRPV5 TSC1 TSC2 TSPAN1 TTF1 TTPA TTR TWIST1 TXNIP TYMS TYROBP UBE2I UCHL1 UCP2 UGT1A1 USF1 USF2
USP17L9P USP22 USP34 VCAM1 VEGFA VEGFC VEGFD VHL VIM VWF WNK4 WNT1 WNT2 WNT4 WNT5A WRAP53 WRN WWOX XCL1 XDH XIAP XPO1 XRCC1 XRCC3 XRCC6
YAP1 YBX1 YWHAZ YY1 ZFHX3 ZFP36 ZFP42 ZNF175 ZNF266
